# lovastatin

Organism: Homo sapiens
Source: DrugCentral

Targets (12):
- ITGAL (integrin subunit alpha L): pKd 4.89; adhesion
- HDAC1 (histone deacetylase 1): pIC50 4.92; enzyme
- HDAC2 (histone deacetylase 2): pIC50 4.59; enzyme
- SLC6A3 (solute carrier family 6 member 3): pKi 5.095; transporter
- TACR2 (tachykinin receptor 2): pKi 5.027; gpcr
- HCAR2 (hydroxycarboxylic acid receptor 2): pIC50 7.3; gpcr
- HMGCR (3-hydroxy-3-methylglutaryl-CoA reductase): inhibitor; mechanism of action; pIC50 7.67; enzyme
- HCAR3 (hydroxycarboxylic acid receptor 3): pIC50 6.53; gpcr
- ADORA1 (adenosine A1 receptor): pKi 4.807; gpcr
- SLC6A2 (solute carrier family 6 member 2): pKi 5.061; transporter
- NR1I2 (nuclear receptor subfamily 1 group I member 2): agonist; pEC50 6; nuclear hormone receptor
- HDAC6 (histone deacetylase 6): pIC50 4.79; enzyme
